Transcription factor: ZIK1 (zinc finger protein interacting with K protein 1)
Species: Homo sapiens
Database: ChEA3 tissue library, prostate
Content: genes co-expressed with the factor in samples of this tissue

Co-expressed genes (300):
ZNF132, MIMS2, ZNF772, HOGA1, PLCB4, SVIP, AIDA, CTC-359D24.3, VTA1, CPNE3, CLCN3, DSEL, SLITRK3, BARD1, NUP93, CSMD1, ST13, NCAM2, DENND1B, ZNF497, FBXL17, ZNF542P, MYO6, BROX, TIGD7,
MMP16, UFL1, NETO1, SAMD15, STRBP, RP11-288G3.4, ZNF582, TARS3, ZBTB43, CNGB3, ZNF625, CFAP263, UBFD1, VHL, SLC46A1, MANEA, EIF1AY, HACD3, EPB41L4B, FECH, PEG3, NOP9, TDG, SMIM10L1, PLEKHB1,
PCDHB5, LUZP2, ZFP28, MTRNR2L3, FANCF, PLGRKT, JPT2, PRKD1, GPR158, DLG3, FASTKD5, DDO, EFHC2, CNDP2, MAGEA10, HACL1, THEM4, CYFIP2, RBBP9, APEH, MYT1, KCNN2, C16orf96, AIG1, PPP2R2A,
MYRIP, ZNF658B, PBRM1, FAM218A, TAF7, FAM86C2P, USP9Y, SESN1, RAB39B, ZNF883, PCDH11Y, OXCT1, RINL, MARVELD2, GASK1B, SNX18P26, ZFY, ZNF578, ZNF256, SMARCE1, PIK3CD, SRSF8, PDHX, ZNF730, ANKEF1,
UBE2E2, BX255923.2, GPR63, RNF187, RMND5A, ZNF648, ZSWIM7, DBT, UQCC6, KAT14, HTR2C, AP3S2, GDF1, GTF2H2C, CPT2, KDM6A, CFAP68, APH1B, LIPT2, RP11-467L13.5, RBMY2WP, RP11-350J20.9, GRAMD1C, ATP6V1A, APOOL,
LYPD8, ST7, MKRN9P, PHF20, VPS35L, OLA1, SEPTIN3, RDH12, WSB2, BP-2189O9.2, PCDHGA1, NAT2, HDHD2, SEC23B, RP11-1267H10.3, MYH10, RAB11A, FAM27D1, TMEM144, RPL7L1, NTS, C9orf43, THNSL1, PMS2, POLR2D,
SRR, PHKB, HDAC2, KBTBD6, DSC2, ZNF747, ZNF253, PEBP1, NRG3, SRP14, OCLN, FOXF2, NKPD1, RETREG1, EXOC3L1, LRRC8D, DDX6, ABC13-47488600E17.1, AKAP5, FAHD1, C11orf71, KLHL1, MLST8, CCNI, MED29,
SRP19, FOLH1, POLR3H, DIS3L, TSPYL1, NIPSNAP3A, ATP1B1, EARS2, RTN3, RP11-341B24.3, RGS9BP, ECHDC3, FNDC10, HSPA8P8, MAOA, TP53TG3B, PABPC5, KICS2, TM7SF2, CLUL1, COX18, ZNF682, SLC25A17, PDCD2, ZNF229,
RPL14, TIGD2, BORCS7, RAB26, NIPSNAP1, GSPT1, MRPS27, BDP1, EPB41, TTLL1, PRMT9, GRB10, CYB5D2, EDA, RP11-744K17.8, AKTIP, PEX7, SDAD1P1, LRRC37A9P, TERF2IP, FRMPD1, BRI3BP, ATP7A, DNAJC7, HSP90AB2P,
TTC3P1, FRG1GP, TSNAX, CBX3P2, LARS2, WDR88, GYG2, PHF6, NONO, TRPM2, CLYBL, SEZ6L2, TMEM140, GTPBP10, MRPL30, LACTB, FARP2, RRM2B, LIN7B, ADGRG6, SIL1, GTF2H2, ZNF468, SMN2, UGT2B15,
RP11-1275J23.3, RP11-382A20.3, RP11-140C18.2, PIGP, ANXA9, LMX1B, CAMKK1, TUBB4A, ZBTB3, GTF2H2B, GUSBP9, ZNF610, ACTR8, MAGEE1, HEPN1, MAP1B, MOAP1, EAF1, FDX1, ZNF830, AC024937.4, RBBP8NL, NUP54, RAB3A, SEPTIN11,
CSPG5, CTD-2331H12.8, HSD17B1, UBQLN2, LIMCH1, ZNF433, SOX12, HERC3, SFMBT1, PIGM, MACIR, SLC22A2, SNX18P13, ZC4H2, DCTN5, ERLIN2, SERF1A, FRG1BP, ZNF764, KBTBD7, PECR, VN2R17P, IFT70A, NALF2, FRAT2
